Disease: congenital myopathy 21
Species: Homo sapiens
Database: Rat Genome Database disease ontology annotations
Description: A congenital myopathy that is characterized by diaphragmatic weakness and spinal rigidity and that has material basis in homozygous mutation in the DNAJB4 gene on chromosome 1p31.
Identifier: DOID:0081353
Synonyms: CMYO21; CMYP21; congenital myopathy 21 with early respiratory failure
Parent terms: is a autosomal recessive disease; is a congenital myopathy; is a respiratory failure
Evidence codes: IAGP association of genotype and phenotype

Genes annotated directly (1):
- DNAJB4 (DnaJ heat shock protein family (Hsp40) member B4): IAGP from ClinVar; IAGP from OMIM
